# SIBVL

Organism: Caenorhabditis elegans
Source: WormBase anatomy annotations

Receives a few synapses in the ring, has a posteriorly directed process that runs sublaterally

Genes expressed here (36):
- hlh-16 (BHLH domain-containing protein): WBPaper00039859
- ndc-80 (Kinetochore protein ndc-80): WBPaper00066835
- coel-1 (Tubulin-specific chaperone cofactor E-like protein): WBPaper00044287
- knl-1 (Outer kinetochore KNL1 complex subunit knl-1): WBPaper00066835
- unc-42 (Homeobox protein unc-42): WBPaper00003555; WBPaper00049020; WBPaper00060123; 2 more | enriched, WBPaper00061340
- ceh-48 (One cut domain family member): WBPaper00060123 | enriched, WBPaper00061340
- ceh-24 (Homeobox protein ceh-24): WBPaper00003015; WBPaper00050847; WBPaper00052967; 2 more | enriched, WBPaper00061340; WBPaper00065841
- unc-7 (Innexin;Innexin unc-7): WBPaper00034741 | enriched, WBPaper00061340
- glr-5 (GLutamate Receptor family (AMPA)): WBPaper00004567 | enriched, WBPaper00061340
- vab-8 (Kinesin-like protein vab-8): WBPaper00003058 | enriched, WBPaper00061340
- dma-1 (LRRCT domain-containing protein): enriched, WBPaper00061340; WBPaper00065841 | uncertain, WBPaper00040470
- lin-41 (Protein lin-41): WBPaper00061922
- kal-1 (WAP-type 'four-disulfide core): WBPaper00059537
- grk-2 (G protein-coupled receptor kinase 2): WBPaper00053144
- ser-2 (G-protein coupled receptors family 1 profile domain-containing protein;Tyramine receptor Ser-2): WBPaper00060815
- nmr-1 (LITAF domain-containing protein): WBPaper00060815
- ceh-89 (Homeodomain-only protein): WBPaper00060123 | enriched, WBPaper00061340
- unc-29 (Acetylcholine receptor subunit beta-type unc-29): enriched, WBPaper00065841 | uncertain, WBPaper00042229
- exc-7 (RRM domain-containing protein): WBPaper00058767
- zfh-2 (Zinc Finger and Homeobox;Zinc finger homeobox protein 4;Zinc finger protein): WBPaper00060123 | enriched, WBPaper00061340
- dop-2 (Dopamine receptor 2): WBPaper00006180; WBPaper00060815
- rig-6 (Contactin rig-6): WBPaper00033047 | enriched, WBPaper00061340
- sax-3 (Protein sax-3): WBPaper00002997; WBPaper00060815
- unc-9 (Innexin;Innexin unc-9): WBPaper00034741
- lim-4 (LIM/homeobox protein lim-4): WBPaper00060123 | enriched, WBPaper00061340; WBPaper00065841
- syg-1 (Ig-like domain-containing protein;Synaptogenesis protein syg-1): WBPaper00033047 | enriched, WBPaper00061340
- tmc-1 (Transmembrane channel-like protein 1): WBPaper00046467 | enriched, WBPaper00061340
- inx-12 (Innexin-12): WBPaper00034741
- acr-16 (Acetylcholine receptor subunit alpha-type acr-16): WBPaper00028761 | enriched, WBPaper00065841
- glr-4 (GLutamate Receptor family (AMPA)): WBPaper00004567; WBPaper00060815 | enriched, WBPaper00065841
- acr-15 (Acetylcholine receptor subunit alpha-type acr-15): WBPaper00028761 | enriched, WBPaper00065841
- fax-1 (Nuclear hormone receptor family member fax-1): enriched, WBPaper00061340 | uncertain, WBPaper00026828
- cho-1 (High-affinity choline transporter 1): WBPaper00049020; WBPaper00060815 | enriched, WBPaper00065841
- unc-17 (Vesicular acetylcholine transporter unc-17): WBPaper00049020 | enriched, WBPaper00065841
- inx-9 (Innexin): WBPaper00034741
- ceh-17 (Homeobox protein ceh-17): WBPaper00004283 | enriched, WBPaper00065841

Genes expressed here: WBPaper00060123 (12):
ceh-100, ceh-21, ceh-30, ceh-38, ceh-39, ceh-41, ceh-44, ceh-58, ceh-74, ceh-82, ceh-88, zag-1

Genes expressed here: enriched, WBPaper00061340 (272):
pfn-1, ZC443.3, lin-2, fkb-8, cank-26, ccdc-149, rpb-9, C50D2.2, hlh-13, parg-2, syd-1, C03A3.1, lim-9, C05C12.1, ule-2, zchc-1A, uig-1, R10D12.8, C18D1.2, ftt-2, pod-1, lury-1, ntr-2, fbxa-141, fbxb-14,
R02F2.8, mkk-4, F30A10.3, R02F2.1, rig-5, cpr-4, ntfc-1, unc-10, M163.11, R10E4.6, Y57G11C.22, F33A8.7, apm-3, C32B5.13, ncs-2, F45E1.1, ins-13, K10G9.2, twk-13, F39B2.3, mrpl-45, C31H1.1, ZC581.3, klp-3, hst-3.2,
zhp-3, apl-1, F07A5.4, pigx-1, saeg-1, fbxa-167, tyra-2, rabi-1, gpr-158, Y54E10BL.3, par-3, aat-3, ric-19, soem-1, F10E7.9, F43G6.4, K01F9.2, T08B1.4, ZK1010.10, egl-30, lron-13, W04G5.8, calf-1, nhx-5, msra-1,
T24C2.5, ZK287.1, nssp-84, clip-1, pdfr-1, C47D12.5, F13E9.11, acp-7, eva-1, hbl-1, tent-5, eat-16, unc-24, C24H10.2, F46H5.3, F28E10.1, Y106G6G.2, T07F8.1, nhx-2, ZC487.1, F15G9.1, F58H1.5, E02A10.3, tspo-1, F14B6.2,
Y34D9A.8, prmn-1, ZC443.2, Y51H4A.1, fox-1, slo-2, nlf-1, B0041.11, tppp-1, oops-1, toca-1, rbf-1, unc-115, lntl-1, acd-3, ceh-5, srw-43, H11E01.3, gar-2, C55C3.8, Y73F8A.5, gpb-1, mnm-2, gpc-2, vps-37,
F28F9.2, F56F10.2, argk-1, kpc-1, jkk-1, aps-2, C29H12.6, ZK673.11, atgp-1, ctbp-1, cccp-1, math-15, unc-6, C54D10.5, pkc-1, F32D1.3, attf-4, his-37, pbo-5, nsf-1, jnk-1, C42D4.18, str-102, rig-1, ZC449.4,
T10B5.4, unc-75, F08F8.6, C03B1.6, sol-2, acr-2, lin-10, col-91, acc-1, lron-3, unc-69, abhd-11.1, ZC581.10, pmk-2, cdk-5, arrd-25, fbxa-54, ZC443.4, nlp-57, his-41, ben-1, hot-1, unc-76, tbc-7, plx-2,
max-1, F15H10.7, Y54G11A.14, oxy-5, C25E10.5, F59A1.11, bkip-1, cdh-9, Y47D3A.13, C35C5.10, H10E21.5, H01G02.3, F38B2.4, tam-1, F11C1.7, glb-2, C54E10.6, tsp-20, dmsr-8, cdh-8, unc-38, F16F9.1, F23A7.1, ZC239.16, smvt-1,
sbt-1, kxd-1, igcm-4, pcdr-1, F52B10.3, tsp-14, ric-4, cpg-4, C31H5.5, lmtr-2, T04F8.9, catp-5, Y71G12B.18, C27B7.9, Y17G7B.22, F54E4.3, golg-4, cla-1, rpm-1, cfz-2, nmtn-1, rab-19, ptrg-1, Y47H9B.2, gsa-1,
egl-21, lad-2, dyb-1, Y54G2A.26, ugt-50, heri-1, C09B8.8, casy-1, T28D6.4, tyr-1, mdl-1, Y47D3A.20, C14B1.3, R09A8.9, madd-4, C50E3.6, stn-1, lrp-2, glb-33, Y71G12B.23, mgl-1, ppk-2, gogo-1, Y44E3A.1, C25F9.11,
fmi-1, C15H9.3, C13F10.1, ZK742.6, ser-6, H10D18.1, unc-41, vab-23, Y14H12A.1, lfi-1, fbxb-38, acr-12, F36H1.11, hil-7, mab-20, F29C6.1, sor-1, W01F3.2, vhp-1, C15C8.5, C06E4.2, B0563.6

Genes expressed here: enriched, WBPaper00061340; WBPaper00065841 (13):
- F32B5.2 (Glycoprotein)
- F46B6.2 (uncharacterized protein)
- glb-32 (Globin domain-containing protein)
- hum-5 (Unconventional myosin-Id)
- jip-1 (JNK-interacting protein 1;PID domain-containing protein)
- lgc-47 (Ligand-gated ion channel 50)
- ltah-1.2 (Peptidase M1 leukotriene A4 hydrolase/aminopeptidase C-terminal domain-containing protein)
- mnr-1 (Menorin)
- nssp-23 (uncharacterized protein)
- nssp-30 (AAI domain-containing protein)
- R12G8.1 (Phorbol-ester/DAG-type domain-containing protein)
- sng-1 (Synaptogyrin homolog 1)
- svop-1 (Putative transporter svop-1)

Genes expressed here: enriched, WBPaper00065841 (177):
sphr-1, dyrb-1, dop-3, cah-6, spe-9, npr-13, K01A6.6, ddo-3, enu-3.1, best-26, F26E4.3, Y73B6BL.14, dlc-2, R02E12.12, F36G3.3, srg-51, lev-8, mks-1, F11C1.4, trp-1, magu-3, lgc-56, nlp-9, srab-4, mrck-1,
nhr-112, mig-39, marc-4, W01B11.1, R04B3.3, rskd-1, D1081.4, K07D4.5, unc-77, lron-5, chaf-1, F17E9.19, K02E10.5, C05D9.7, iglr-1, Y41D4B.24, C50C3.5, ctn-1, npr-21, sem-4, lge-1, nlp-15, nssp-15, sup-9, K10C9.1,
clp-4, ZK265.7, ser-3, H43I07.4, twk-43, T03G11.10, Y73B6BL.288, ksr-2, C50C3.12, cdka-1, unc-47, pxn-1, nhr-275, unc-104, rol-8, K09F6.13, C44H4.6, lido-12, spe-47, nra-1, zig-2, cha-1, nlp-18, Y52B11A.4, zyx-1,
lgc-53, gmeb-2, cpx-1, tkr-3, M02F4.9, flp-9, fbxa-93, W05H12.1, ZK1073.2, syx-3, nep-2, gplb-1, del-1, trp-2, npr-12, W05E10.5, Y76B12C.9, cle-1, Y73B6BL.270, unc-31, lido-11, lido-8, hpo-38, dmsr-4, W04C9.8,
Y43D4A.5, lgc-37, F22B7.1, aqp-7, acs-1, nssp-35, frpr-8, C01G5.25, msa-1, frpr-17, snn-1, F15B9.8, twk-49, prk-1, rrc-1, K09F6.10, frm-5.1, pgp-2, gei-18, gopc-1, slc-17.5, nanp-1, K09H11.6, F38G1.3, R02E12.4,
Y46H3C.6, col-163, nssp-33, lgc-38, K09F6.9, twk-12, twk-26, C45G9.8, nssp-40, his-70, Y48C3A.5, acc-4, ttr-30, F54B3.2, T01C1.4, K01A11.1, glna-2, F20A1.2, C04E6.12, slo-1, twk-2, Y53F4B.12, pdf-1, Y54G2A.21, mfsd-6,
T10D4.15, T19C4.5, F55D12.5, nlp-59, C18E3.3, lido-9, twk-29, F32B4.5, C39F7.1, lgc-46, F13C5.5, W05G11.8, C03H5.4, flp-14, F29B9.12, mig-1, F55C12.4, nlp-53, ZK849.1, F59F5.5, arrd-26, F40A3.4, clh-2, sue-1, seb-3,
ugt-65, H03E18.2

Identifier: WBbt:0004978
Parent terms: is a SIB; is a head neuron; is a embryonic cell; part of ventral ganglion (ant)
